microRNA set: IGF1
Species: Homo sapiens
Database: miEAA, NPInter mature

microRNAs (17):
- hsa-miR-1915-3p
- hsa-miR-196a-3p
- hsa-miR-196b-3p
- hsa-miR-28-3p
- hsa-miR-30a-3p
- hsa-miR-30d-3p
- hsa-miR-30e-3p
- hsa-miR-3121-3p
- hsa-miR-3163
- hsa-miR-4282
- hsa-miR-4458
- hsa-miR-4500
- hsa-miR-493-3p
- hsa-miR-548c-3p
- hsa-miR-570-3p
- hsa-miR-656-3p
- hsa-miR-98-5p
